Organism: Homo sapiens
Source: Enrichr library Enrichr Submissions TF-Gene Coocurrence
Set type: genes that most often occur with a transcription factor in gene lists submitted by users
Resource: http://amp.pharm.mssm.edu/Enrichr

Genes (299):
HSPA4, NCAPG, MARCKSL1, TFAM, EZH2, DPYSL2, JUN, BHLHE40, EFNA2, PHIP, XPOT, ZFP36L2, POLR1G, PTEN, TOP2A, YWHAZ, CREB1, ATF3, CHEK2, PIK3R1, ANKRD12, CHD6, MAD2L1, PXDN, GADD45B,
GINS1, JARID2, ARL5B, ITM2C, PRNP, RICTOR, BZW1, RRM2, BCLAF1, DHX15, ID2, NR1D2, MTHFD2, HOOK1, DDX3X, ANP32B, THBS1, NUFIP2, CHEK1, EPRS1, OTUD4, DLGAP5, SRSF10, LYPLA1, ECT2,
HNRNPA1, DUSP1, SMC4, HSPA8, ABCE1, RAN, MYBL2, MAT2A, SLC20A1, NUSAP1, ARRDC3, DNAJA1, RFC4, COLEC11, GPBP1, BIRC5, FKBP5, KLF6, NUCKS1, MATR3, TPX2, SUB1, PTMA, MCM2, HNRNPD,
NAA50, PELI1, SRSF7, KLF10, CBX3, RB1CC1, BAZ1A, MYC, CKS2, MTDH, INSIG1, MCL1, MCM5, MSH2, HMGB1, NAA15, RAD23B, ODC1, NOP58, NR3C1, PDCD10, SMARCA5, CTDSP2, SYNCRIP, FBXO5,
TAF1D, PSAT1, SINHCAF, TTK, RFC3, ID3, TCF4, SMC2, KPNA2, DDIT4, EGR1, PTBP2, PIM1, MCM7, CHD1, IDI1, RBM39, MCM6, TRAF3, GTPBP4, PMAIP1, HSP90AA1, NMD3, LBR, BRIX1,
TXNIP, DEK, CDC6, MKI67, USP1, BTG2, DNPEP, NOLC1, H3-3B, SGK1, NEK7, PTP4A2, AZIN1, RIF1, CCNE2, KIF11, CCNB1, HIF1A, RND3, HNRNPU, MRPS12, CEP55, PPP1CB, NRIP1, FOS,
SEH1L, SLC38A2, CELSR1, CITED2, SLC2A3, ASPM, NPM1, LRIG1, PDPK1, NAMPT, QSER1, HSPD1, RBBP8, KPNB1, ANP32E, VRK1, CD164, MELK, MBNL1, RPL22L1, ZFP36L1, DCP2, GMNN, IER3, CDKN1A,
PIGU, CHORDC1, UBE2D3, TIPARP, SRSF3, SMCHD1, CCND1, FANCA, DDR2, MCM4, CCNA2, SRCAP, TMPO, CSE1L, DUSP5, RAB8B, FOXN2, BARD1, ZWINT, TFRC, PPAT, ETNK1, SLC38A1, ATAD2, MCM3,
EIF1, UBA2, HOOK2, BUB1, AURKA, DUSP6, CISD2, KLF4, LARP4, CLIC4, SET, RCC2, XPO1, NASP, NFIB, ARID5B, PRIM1, EIF4E, MSH6, KLHL24, SMC3, CACYBP, MTF2, B3GNT2, CBFB,
SRSF1, SRSF6, SFPQ, VIM, PTP4A1, RAP1B, CCNL1, DBF4, LCOR, HMGB2, LMNB1, POLR1B, TMEM123, MARCKS, HNRNPA2B1, NUP153, SLC4A7, ZWILCH, TNPO1, IVNS1ABP, RACGAP1, DTL, UGCG, STK17B, CD2AP,
PCNA, WEE1, PBK, GMFB, DDX21, HELLS, NAP1L1, SERPINB8, BTG1, ARF4, CDK6, STMN1, MRPS7, TRA2B, SERBP1, SOX4, SAT1, HSPH1, NCOA3, STAT1, TYMS, PTGES3, RSL24D1, AMD1, KTN1,
HMMR, CENPF, MAPK6, PAICS, CDK1, PSIP1, GPI, CDC25A, RGS2, AURKB, EIF5, FEM1C, PRC1, SP3, SKIL, RRM1, CDC7, G2E3, RTN4, HHAT, PTPN12, SIRT1, PKN1, RBPJ

Set: RNF138
